Organism: Drosophila melanogaster
Source: Gene Ontology annotations
Aspect: molecular function
Evidence codes: IBA biological aspect of ancestor; IEA electronic annotation; ISS sequence or structural similarity

Genes annotated directly (1):
- por (porcupine): enables, IEA; ISS; IBA

GO term: palmitoleoyltransferase activity
Catalysis of the transfer of a palmitoleoyl group, a 16-carbon monounsaturated fatty acid (C16:1), to an acceptor molecule.
Identifier: GO:1990698
Parent terms: is a acyltransferase activity, transferring groups other than amino-acyl groups
